Set: LINC02057
Species: Homo sapiens
Database: Enrichr library lncHUB lncRNA Co-Expression
Set type: genes whose expression correlates most with the named gene across public RNA-seq samples
Resource: https://amp.pharm.mssm.edu/lnchub/

Genes (100):
ABCA13, ABCC1, ABCC5, ABHD17C, ACAP2, ACTL6A, ACTR3, ADGRF4, ADH7, ADORA2B, ANXA2, ARHGEF5, ATP11B, ATP1B3, B3GNT5, B4GALT4, BCL10, BICD2, BMAL2, CAPN1, CAPN2, CASP7, CDCP1, CEP55, CFAP251,
CMIP, CYP2S1, DENND2C, DSC3, DSG3, DTX2, E2F7, ECT2, EIF4G1, F11R, FANCE, FAT2, FOSL1, GJB3, GJB5, GPR87, HCAR2, IL20RB, ITGA2, JOSD1, KCTD5, KLF4, KLF5, KPNA4, KRT5,
KRT6A, LAD1, LAMB3, LSG1, MAPK6, MCF2L2, METAP1, NAA50, NCK1, NECTIN1, NFE2L2, NIBAN2, OSTF1, P2RY1, PCYT1A, PDCD10, PERP, PGD, PITX1, PKP1, PKP3, PLD1, PLP2, PPP4R1, PRRG4,
PSMD2, RAET1L, RAPGEFL1, REEP4, RFC4, RHBDL2, RNF168, S100A10, S100A16, SDCBP2, SERPINB5, SH3RF2, SLC25A43, SMAD3, TBC1D2, TMEM44, TMOD3, TMPRSS4, TP63, TRIM16, TRIM29, TRIM7, TTC22, TXN, ULBP2
